Set: increased lymphoma incidence
Species: Mus musculus (genes given as human orthologs)
Database: Harmonizome dataset MPO Gene-Phenotype Associations
Description: greater than the expected number of neoplasms characterized by a proliferation of malignant lymphocytes in lymphoid tissue in a specific population in a given time period (Mammalian Phenotype Ontology, MP_0012431)
Link: http://www.informatics.jax.org/searches/Phat.cgi?id=MP:0012431
Set type: phenotype
Association: gene-phenotype associations from phenotyping studies of knockout mice
Measurement: association by various assays depending on phenotype

Genes (141):
RNF8, WWOX, NDRG1, BRCA2, SKI, IFNG, SUV39H1, CREBBP, H2AX, MSH2, MET, RBBP8, SLC29A3, BMF, ANXA7, NBN, ATAD5, TP53, RASSF5, CDKN2C, FASLG, PINX1, KMT2A, MTF1, FLT3,
ZEB1, TP73, USP44, BUB1B, HMGA1, RINT1, RPA1, FHIT, PER2, ING2, PTCH1, S100A4, PML, ROBO1, MUS81, MCM4, TNK1, CDKN2A, PLK1, LIG4, SMG1, EAF2, RECQL4, BUB1, PRDX1,
UNG, RUNX1, PTEN, POLD1, MGMT, MTUS1, IKZF3, HTATIP2, DNA2, TPX2, SKIL, EGR1, AURKA, BRCA1, LIG1, SIRT2, XRCC6, GPX7, INPP5D, PRDM2, FEN1, TCF3, CDKN1A, CUL9, TUSC2,
TP53BP1, UIMC1, IGHM, SAV1, HIC1, RC3H1, NF2, ATM, AIRE, CHFR, BCL2, BAD, DKC1, SMURF2, NCOA3, POLG, DCLRE1A, BIN3, FBXO4, PDCD4, BLM, MYC, COP1, MTSS1, IRF1,
EXO1, PMS2, STK4, HACE1, SUV39H2, TMPRSS11D, PRF1, IKZF1, MYH14, CDC20, POLE, TGFBI, ING1, TRIM62, STAG1, RASSF1, TERC, SPI1, IRF8, MDM2, MCM2, NME1, LZTS1, EPM2A, MSH6,
E2F1, SRPX, SOD2, SSBP2, PRKDC, TP53BP2, NF1, KRAS, TP63, BECN1, APEX1, FLCN, MLH1, CHD2, SPTBN1, RAD50
